Joubert syndrome
Xenopus tropicalis, Alliance of Genome Resources disease annotations

A ciliopathy that is characterized by congenital malformation of the brainstem and agenesis or hypoplasia of the cerebellar vermis leading to an abnormal respiratory pattern, nystagmus, hypotonia, ataxia, and delay in achieving motor milestones.

Identifier: DOID:0050777
Synonyms: JBTS; Joubert syndrome and related disorders
Parent terms: is a ciliopathy; is a cerebellar disease
Child terms with annotated genes: Meckel syndrome 10 (1); Joubert syndrome 30 (1); Joubert syndrome 31 (1); Joubert syndrome 32 (1); Joubert syndrome 33 (1); Joubert syndrome 1 (6); Joubert syndrome 10 (1); Joubert syndrome 13 (1); Joubert syndrome 14 (1); Joubert syndrome 15 (1); Joubert Syndrome 16 (1); Joubert Syndrome 18 (1); Joubert Syndrome 2 (1); Joubert syndrome 20 (1); Joubert syndrome 21 (1); Joubert syndrome 22 (1); Joubert syndrome 23 (1); Joubert syndrome 24 (1); Joubert syndrome 25 (1); Joubert Syndrome 26 (1); Joubert Syndrome 27 (1); Joubert Syndrome 28 (1); Joubert syndrome 3 (1); Joubert syndrome 4 (4); Joubert syndrome 5 (1); Joubert syndrome 6 (2); Joubert syndrome 7 (1); Joubert syndrome 8 (1); Joubert syndrome 9 (1); nephronophthisis 12 (1); nephronophthisis 14 (1)
Evidence codes: IEA electronic annotation

Associated genes (19):
- arl13a (ARF like GTPase 13A): implicated via orthology, IEA based on arl-13 (Cel)
- arl13b (ARF like GTPase 13B): implicated via orthology, IEA based on arl-13 (Cel)
- arl3 (ARF like GTPase 3): implicated via orthology, IEA based on ARL3 (Hsa)
- b9d2 (B9 protein domain containing 2): implicated via orthology, IEA based on mksr-2 (Cel)
- cc2d2a (coiled-coil and C2 domain containing 2A): implicated via orthology, IEA based on cc2d2a (Dre)
- fam149b1 (family with sequence similarity 149 member B1): implicated via orthology, IEA based on FAM149B1 (Hsa)
- ift74 (intraflagellar transport 74): implicated via orthology, IEA based on IFT74 (Hsa)
- inpp5e (inositol polyphosphate-5-phosphatase E): implicated via orthology, IEA based on INPP5E (Hsa), inpp5e (Dre)
- KIAA0753 (KIAA0753): implicated via orthology, IEA based on KIAA0753 (Hsa)
- LOC101731958 (phosphatidylinositol polyphosphate 5-phosphatase type IV-like): implicated via orthology, IEA based on INPP5E (Hsa)
- LOC101734556 (phosphatidylinositol polyphosphate 5-phosphatase type IV-like): implicated via orthology, IEA based on INPP5E (Hsa)
- LOC101734627 (phosphatidylinositol polyphosphate 5-phosphatase type IV-like): implicated via orthology, IEA based on INPP5E (Hsa)
- LOC101735025 (phosphatidylinositol polyphosphate 5-phosphatase type IV-like): implicated via orthology, IEA based on INPP5E (Hsa)
- LOC116409534 (phosphatidylinositol polyphosphate 5-phosphatase type IV-like): implicated via orthology, IEA based on INPP5E (Hsa), inpp5e (Dre)
- tmem216 (transmembrane protein 216): implicated via orthology, IEA based on TMEM216 (Hsa)
- tmem218 (transmembrane protein 218): implicated via orthology, IEA based on TMEM218 (Hsa)
- tmem237 (transmembrane protein 237): implicated via orthology, IEA based on TMEM237 (Hsa), jbts-14 (Cel)
- togaram1 (TOG array regulator of axonemal microtubules 1): implicated via orthology, IEA based on TOGARAM1 (Hsa)
- togaram2 (TOG array regulator of axonemal microtubules 2): implicated via orthology, IEA based on togaram1 (Dre)

Further genes annotated to more specific terms (28):
ahi1, armc9, b9d1, cep104, cep120, cep290, cep41, cspp1, katnip, KIAA0586, LOC100486474, mks1, nphp1, nphp4, nphp4.2, ofd1, pde6d, pibf1, rpgrip1l, sufu, tctn1, tctn2, tctn3, tmem138, tmem231,
tmem67, ttc21b, znf423
